Naive T(Th0) cell, Undefined, B-cell malignancies
Homo sapiens, CellMarker 2.0

Cell Ontology: CL:0000898
Papers: Epigenetic Profiling and Response to CD19 Chimeric Antigen Receptor T-Cell Therapy in B-Cell Malignancies. Journal of the National Cancer Institute 2021 (PMID 34581788)
Tissue: Undefined
Condition: B-cell malignancies

Marker genes (3):
- CD45RA: experiment (PMID 34581788)
- CCR7 (C-C motif chemokine receptor 7): experiment (PMID 34581788)
- CD3: experiment (PMID 34581788)
